GO term: acyl-CoA metabolic process
Species: Dictyostelium discoideum
Database: Gene Ontology annotations
Description: The chemical reactions and pathways involving acyl-CoA, any derivative of coenzyme A in which the sulfhydryl group is in thiolester linkage with an acyl group.
Identifier: GO:0006637
Synonyms: acyl-CoA metabolism
Parent terms: is a nucleoside phosphate metabolic process; is a sulfur compound metabolic process; is a purine-containing compound metabolic process
Child terms with annotated genes: acetyl-CoA metabolic process (13); succinyl-CoA metabolic process (3); fatty-acyl-CoA metabolic process (2); L-methylmalonyl-CoA metabolic process (1); acyl-CoA biosynthetic process (10); malonyl-CoA metabolic process (2)
Aspect: biological process
Evidence codes: IBA biological aspect of ancestor

Genes annotated directly: involved in, IBA (4):
- DDB_G0276321 (AMP-dependent synthetase and ligase domain-containing protein)
- DDB_G0276337 (AMP-dependent synthetase and ligase domain-containing protein)
- DDB_G0286507 (RNA recognition motif-containing protein RRM)
- DDB_G0292458 (hypothetical protein)

Further genes annotated to more specific terms (20):
DDB_G0275181, DDB_G0290089, aslA-1, accA, DDB_G0289081, mvd, gcdh, pdhX, mvk, scsA, DDB_G0274871, hgsA, pdhB, scsB, pdhA, acsA, acly, pdhC, DDB_G0292666, scsC
